Organism: Homo sapiens
Source: Harmonizome dataset CTD Gene-Chemical Interactions
Set type: chemical
Association: gene-chemical associations by manual literature curation
Measurement: association by literature curation

Genes (265):
ABCB1, ABCC1, ABCC11, ABCC2, ABCC4, ABCG2, ACTR1A, ADA, ADGRL2, ADIRF, ADORA2A, ADORA3, AIM2, ALOX5, ALPI, ALPP, ANPEP, ANXA11, AOC1, AOX1, ARFIP1, ARHGDIA, ARL6IP4, ATF5, ATIC,
ATP5F1D, AVP, B3GNT3, BAG6, BNIP3, BST2, BTBD3, CALR, CASP3, CASP8, CAT, CCL3, CCL4, CCL5, CD151, CD302, CD4, CD68, CD8A, CD99, CDC34, CDK2AP2, CDKN1A, CDKN1B, CEP57,
CGA, CIZ1, CKAP4, CKMT1B, CLN3, CLPTM1, CLSTN1, CNOT3, COL15A1, COL3A1, COL4A4, CPS1, CPSF1, CREB3, CST1, CST6, CSTA, CTH, CTNNB1, CXCL8, CYP11A1, CYP1A2, DAPK3, DBN1, DCP2,
DES, DGCR6, DHFR, DHRS2, DHX15, DRAP1, DUSP4, EED, EIF5A, ENOSF1, EPRS1, ERBB2, ESYT1, EVL, EXOC7, F12, FADS1, FADS2, FAM171A1, FER, FGFR1, FLRT2, FMOD, FNBP1, FOXN3,
FPGS, FSHB, FSTL1, G6PD, GAD1, GAMT, GCSH, GNA11, GNE, GNG11, GPT, GPX2, GPX3, GRIN3B, GRN, GSK3B, GSTM1, H1-10, H2AX, HDAC4, HDGFL3, HGS, HLA-A, HNRNPH1, HSPB1,
ICAM1, IFNG, IGFBP7, IL10, IL1B, IL2, IL4, IL6, IRF6, ITPR1, KCMF1, KCNK1, KDELR1, KDM6A, KLK6, KLRC2, KRR1, LAMC1, LCK, LHB, LPAR1, LPAR2, MAGEA6, MAGED1, MAP2K2,
MAP2K6, MAP3K7, MAP7, MAPK1, MAPK14, MAPK3, MAPK8, MAPK9, MAPKAPK2, MBD3, MBP, MCF2L, MDM2, MED15, MED16, MEGF9, MFGE8, MPHOSPH6, MPO, MSLN, MTHFR, MTR, MYO1E, MYO6, NAT1,
NDUFS8, NECTIN2, NFE2L1, NFKB2, NOS2, NOS3, NUP88, ODC1, P4HB, PAPOLA, PARP1, PDK1, PDLIM7, PER2, PEX11A, PHACTR2, PHF10, PI3, PIK3C2B, PIN1, PLD3, PLPP1, PNMA2, PPID, PPP2R5C,
PPP3CA, PPRC1, PRELID3B, PSAP, PTOV1, PTPRG, QDPR, RAB11FIP2, RAB1A, RB1, RBMS1, RELA, RPL23A, S100P, SDF4, SELE, SEMG1, SF3B1, SGCE, SH3BGRL3, SH3GLB2, SHMT1, SKAP1, SLC19A1, SLC22A6,
SLC22A7, SLC22A8, SLC26A2, SLC27A2, SLC46A1, SLC52A2, SLCO1B1, SOD2, SPART, STAR, SUCLG2, TCF12, TCN2, TGFB1, TLE1, TLN1, TMEFF1, TMEM259, TNF, TNFRSF10A, TNFRSF10B, TNFRSF11B, TNFSF11, TOB1, TP53,
TRIM28, TSPAN4, TTF2, TYK2, TYMS, UBA1, UGCG, UGT1A6, UQCR11, USH1C, VDR, WDR18, WDR3, ZNF175, ZNF580

Gene set: Methotrexate
A pteridine that has formula C20H22N8O5. (Chemical Entities of Biological Interest Ontology, CHEBI_44185)
Link: http://ctdbase.org/detail.go?type=chem&acc=D008727
